Organism: Macaca mulatta
Source: Gene Ontology annotations
Aspect: molecular function
Evidence codes: IEA electronic annotation

Genes annotated directly: enables, IEA (6):
A0A5F8AKU6, PRDX1, PRDX2, PRDX3, PRDX4, PRDX5

GO term: thioredoxin-dependent peroxiredoxin activity
Catalysis of the reaction: [thioredoxin]-dithiol + a hydroperoxide = [thioredoxin]-disulfide + an alcohol + H2O.
Identifier: GO:0140824
Parent terms: is a peroxiredoxin activity
Child terms with annotated genes: thioredoxin peroxidase activity (2)
